mRNA transcription by RNA polymerase II
Bos taurus, Gene Ontology annotations

The cellular synthesis of messenger RNA (mRNA) from a DNA template by RNA polymerase II, originating at an RNA polymerase II promoter.

Identifier: GO:0042789
Synonyms: mRNA transcription from Pol II promoter; mRNA transcription from RNA polymerase II promoter
Parent terms: is a transcription by RNA polymerase II; is a mRNA transcription
Aspect: biological process
Evidence codes: IBA biological aspect of ancestor; IEA electronic annotation; ISS sequence or structural similarity

Genes annotated directly (3):
- ATF4 (activating transcription factor 4): involved in, ISS
- MED1 (mediator complex subunit 1): involved in, ISS; IEA
- POLR2A (RNA polymerase II subunit A): involved in, IBA

Genes annotated directly: involved in, IEA (18):
- ATF2 (activating transcription factor 2)
- FOXE3 (forkhead box E3)
- HLTF (helicase like transcription factor)
- NCBP1 (nuclear cap binding protein subunit 1)
- NCBP2 (nuclear cap binding protein subunit 2)
- NCOA1 (nuclear receptor coactivator 1)
- NFKBIZ (NFKB inhibitor zeta)
- NR1H3 (nuclear receptor subfamily 1 group H member 3)
- RXRA (retinoid X receptor alpha)
- S100A10 (S100 calcium binding protein A10)
- TAF3 (TATA-box binding protein associated factor 3)
- TAF4 (TATA-box binding protein associated factor 4)
- TAF4B (TATA-box binding protein associated factor 4b)
- TAF5 (TATA-box binding protein associated factor 5)
- TAF6 (TATA-box binding protein associated factor 6)
- TAF7 (TATA-box binding protein associated factor 7)
- TAF9 (TATA-box binding protein associated factor 9)
- ZBTB1 (zinc finger and BTB domain containing 1)
